# fallopian tube disease

Organism: Danio rerio
Source: Alliance of Genome Resources disease annotations
Evidence codes: IEA electronic annotation

A female reproductive system disease that is located in the fallopian tube.

Associated genes (4):
- cdkn1bb (cyclin dependent kinase inhibitor 1Bb): marker via orthology, IEA based on CDKN1B (Hsa)
- ccr11.1 (chemokine (C-C motif) receptor 11.1): implicated via orthology, IEA based on CCR5 (Hsa)
- ccr2 (C-C motif chemokine receptor 2): implicated via orthology, IEA based on CCR5 (Hsa)
- cdkn1ba (cyclin dependent kinase inhibitor 1Ba): marker via orthology, IEA based on CDKN1B (Hsa)

Further genes annotated to more specific terms (1):
cftr

Identifier: DOID:1962
Synonyms: fallopian tube diseases; tubal obstruction; tubal obstructions
Parent terms: is a female reproductive system disease; is a Adnexal Diseases
Child terms with annotated genes: salpingitis (1)
